# neurotransmitter secretion

Organism: Gallus gallus
Source: Gene Ontology annotations
Aspect: biological process
Evidence codes: IBA biological aspect of ancestor; IEA electronic annotation

The regulated release of neurotransmitter from the presynapse into the synaptic cleft via calcium-regulated exocytosis during synaptic transmission.

Genes annotated directly (5):
- A0A8V0X654: involved in, IEA
- LIN7C (lin-7 homolog C, crumbs cell polarity complex component): involved in, IBA; IEA
- PDZD11 (PDZ domain containing 11): involved in, IBA
- SYN2 (synapsin II): involved in, IEA
- SYN3 (synapsin III): involved in, IEA

Further genes annotated to more specific terms (35):
A0A8V0Y343, A0A8V1AB59, BEST1, CADPS, CADPS2, CPLX1, CPLX2, CPLX3, CPLX4, DOC2B, LOC415414, LOC769223, OTOF, RAB3A, RIMS1, RIMS2, RIMS3, RIMS4, RPH3A, RPH3AL, SNAP25, SNAP29, STX11, STX19, STX1A,
STXBP1, SV2A, SYT1, SYT11, SYT13, SYT4, SYT7, SYT8, SYT9, UNC13A

Identifier: GO:0007269
Synonyms: neurotransmitter release; neurotransmitter secretory pathway
Parent terms: is a neurotransmitter transport; is a establishment of localization in cell; is a signal release from synapse; part of chemical synaptic transmission
Child terms with annotated genes: synaptic vesicle exocytosis (34); gamma-aminobutyric acid secretion, neurotransmission (1); evoked neurotransmitter secretion (1)
